Compound: ABIRATERONE ACETATE
Species: Homo sapiens
Database: DGIdb

Targets (11):
- APC (APC regulator of Wnt signaling pathway): JAX-CKB
- AR (androgen receptor): inhibitor; CGI, CIViC, ChEMBL
- CYP17A1 (cytochrome P450 family 17 subfamily A member 1): inhibitor; CGI, CancerCommons, ChEMBL, GuideToPharmacology, TTD, TdgClinicalTrial
- DSE (dermatan sulfate epimerase): PharmGKB
- PTEN (phosphatase and tensin homolog): JAX-CKB
- SRD5A1 (steroid 5 alpha-reductase 1): inhibitor; ChEMBL
- SRD5A2 (steroid 5 alpha-reductase 2): inhibitor; ChEMBL, PharmGKB
- SRD5A3 (steroid 5 alpha-reductase 3): inhibitor; ChEMBL
- TP53 (tumor protein p53): JAX-CKB
- TSPYL1 (TSPY like 1): PharmGKB
- YBX1 (Y-box binding protein 1): PharmGKB
